Organism: Caenorhabditis elegans
Source: Gene Ontology annotations
Aspect: molecular function
Evidence codes: IDA direct assay; IEA electronic annotation

Genes annotated directly (3):
- pdi-1 (Protein disulfide-isomerase 1): enables, IDA PMID:12424233; IEA
- pdi-2 (Protein disulfide-isomerase 2): enables, IDA PMID:12424233; IEA
- pdi-3 (Protein disulfide-isomerase): enables, IDA PMID:12424233; IDA PMID:12684055

GO term: protein-glutamine gamma-glutamyltransferase activity
Catalysis of the reaction: L-glutaminyl-[protein] + L-lysyl-[protein] = [protein]-L-lysyl-N(6)-5-L-glutamyl-[protein] + NH4+. This reaction is the formation of the N6-(L-isoglutamyl)-L-lysine isopeptide, resulting in cross-linking polypeptide chains; the gamma-carboxamide groups of peptidyl-glutamine residues act as acyl donors, and the 6-amino-groups of peptidyl-lysine residues act as acceptors, to give intra- and intermolecular N6-(5-glutamyl)lysine cross-links.
Identifier: GO:0003810
Synonyms: fibrinoligase activity; TGase activity; transglutaminase activity
Parent terms: is a aminoacyltransferase activity; is a catalytic activity, acting on a protein
